# adult neuron

Organism: Drosophila melanogaster
Source: Alliance of Genome Resources curated wild-type expression
Further genes annotated only to more specific terms: 618

A neuron that is part of the adult nervous system. These can be born during the postembryonic phase of neurogenesis (Lacin and Truman, 2016) or they can develop from larval neurons during the pupal stage (Veverytsa and Allan, 2013).

Genes expressed here (3):
- elav (embryonic lethal abnormal vision): (adult stage, in situ reporter) PMID:32795445
- nSyb (neuronal Synaptobrevin): (adult stage, in situ reporter) PMID:32060912; (adult stage, in situ reporter) PMID:29590612; 5 more
- Uba5 (Ubiquitin-like activating enzyme 5): (adult stage, in situ reporter) PMID:38079206

Identifier: FBbt:00047095
Parent terms: is a neuron; part of adult nervous system
Child terms with annotated genes: TH negative neuron associated with PAM cluster (1); adult doublesex neuron (7); adult descending neuron (17); adult lateral horn neuron (16); adult ascending neuron (12); adult Drosulfakinin neuron (2); adult central complex neuron (40); vaginal plate opening inhibitory neuron (1); adult premotor neuron (4); adult neurosecretory neuron (187); adult gut-innervating neuron (86); accessory medulla neuron (61); adult aminergic neuron (187); adult peptidergic neuron (186); adult cholinergic neuron (187); adult GABAergic neuron (71); adult glutamatergic neuron (49); adult sensory neuron (401); adult CNS neuron (327); adult PNS neuron (359); adult pacemaker neuron (66)
